Organism: Homo sapiens
Source: ChEA3 tissue library, upper GI
Content: genes co-expressed with the factor in samples of this tissue

Co-expressed genes (300):
SBF1, CEP170B, SCAP, NBEAL2, DTX2P1, SRRM2, CLUH, ZZEF1, CDC42BPG, ZBTB7B, DAB2IP, PLXNB3, KMT2D, GRAMD4, CAPN15, PKD1P1, HTT, CNOT12, SRCAP, PLEKHG6, ESRRA, RP11-1212A22.1, KIFC2, PLXNB1, PCNX3,
SBNO2, TEP1, MINK1, ABR, GCN1, TNRC18, ABCC3, KIF1C, RP11-958N24.1, MYH14, RNF213, HR, INTS1, PROM2, RP11-5A19.5, ARHGEF16, MST1R, TRAPPC10, LLGL2, MGAT4B, RNPEPL1, ACAP3, ITPR3, RP5-1041C10.3, RP11-314N13.10,
DVL1, SREBF2, ELMO3, C6orf132, MAN2C1, SHROOM3, USP35, GAK, HIP1R, MYO9B, PLEKHA7, CDC42BPB, QSOX1, VPS13D, DNAJC5, CHAD, NLRC5, RP11-73M18.11, MICAL3, ANKRD30BL, SNRNP70, TFCP2L1, ACADVL, MPRIP, TMEM259,
PSD4, ZC3H4, PLXNB2, MAPK9, FOSL2, CABIN1, EPS8L2, RPS6KA1, ANXA11, ARHGAP27, TNIP2, RP11-443P15.2, LRP10, ANAPC2, KIAA1671, NOTCH1, FBXW5, SCRIB, ADCY6, CDHR1, SCNN1A, PNPLA7, SLFNL1, ABCC1, ZBTB7A,
UBR4, SOWAHB, ABCA7, EPS8L3, SLC34A3, LETM1, PTK6, MYO18A, UGT1A4, ATP2A3, EPN1, IKBKGP1, ACACB, ATN1, PLCB3, RP11-417N10.5, PLEKHM1, TYRO3P, DNAJB3P, MICALL1, ABCA2, PLEC, EWSR1, GPT2, PTPRF,
LDHD, RTEL1, DLST, ARHGEF10L, C17orf100, LRP1, OMP, U2AF2, STK11, ADAM15, ARHGEF11, MYO1D, SKI, MLLT6, BLTP2, FKBP8, SLC26A6, PKD1, STK40, SDHAP2, RP11-497H16.5, STUM, LIMK2, RP11-12J10.3, HNRNPUL2-BSCL2,
ITPKC, GOLGA3, NHSL3, LMTK2, KDM2A, AMBRA1, INF2, ARFGEF2, PITPNM2, ZNF219, RP11-208G20.3, DENND1C, RAP1GAP2, KRT18P31, RABL6, NDST1, DGKQ, NDOR1, CUL9, KIF13B, FCGBP, SLC26A1, NECTIN1, LRP5, EIF4EBP2,
CDSN, SIN3B, PIM3, SPATA13, EEF2, ITGB7, PKP3, PIEZO1, MEGF8, TTC7A, AJM1, SACK1H, TCIRG1, SLC27A4, NIBAN2, EML2, SACK1G, ACSS2, MAPK8IP3, EPPK1, RREB1, TMEM129, RP11-504G3.4, ENTPD7, EIF4G1,
ABCC5, SEPTIN9, PHB1P5, TAOK2, MROH1, GAS2L1, BICDL2, DUOX1, DOCK5, TAS1R3, RUSF1, RAPGEFL1, PI4KA, NUTM2G, HOXC12, ZAP70, HUWE1, CYP4F22, MICALL2, STAT6, ITPKA, ZNRF2, AC009299.5, HELZ2, EVPL,
C15orf62, PACSIN2, CHMP4BP1, TOR4A, FBXL19, ARHGEF18, RP11-486B10.4, SLC9A2, EPHA2, B4GALNT3, CLTB, TNRC18P1, SH3GL1P2, ESRP2, NACC1, SLC7A1, MAP3K10, DIAPH1, TUBGCP6, ENTPD6, HSPG2, ARAP1, SPACA4, MUC4, RP11-346C16.2,
PCDH1, FBRS, RETSAT, CCDC85C, ZFHX3, TPM3P7, RPS6KA4, MIB2, PPP6R1, UBE2FP1, GIPC1, ALDH3A1, CTSD, ACTN4, WNK1, OBSCN, CES2, DUOXA2, GPT, UNC5B, CES3, NR2F6, HERC2, HECTD3, RAPGEF5,
CCDC71, ZDHHC5, AC114812.5, PRRC2A, KLK4, PROB1, RAI1, ARRDC4, ATP2A2, IL4R, ERBB2, CAMTA2, ZFYVE26, IGF2R, TTLL12, DTX2, BICDL1, CBLC, TOM1L2, ZBTB7C, RP11-95J11.1, GPR75, NRBF2P5, PLXNA1, CMTM4

Transcription factor: DOT1L (DOT1 like histone lysine methyltransferase)
